tangle
Homo sapiens, Harmonizome dataset GeneRIF Biological Term Annotations

Set type: biological term
Association: gene-biological term associations from literature-supported statements describing functions of genes
Measurement: association by literature curation

Genes (13):
- APP (amyloid beta precursor protein)
- RAC1 (Rac family small GTPase 1)
- PRKAB1 (protein kinase AMP-activated non-catalytic subunit beta 1)
- MAPK14 (mitogen-activated protein kinase 14)
- TP73 (tumor protein p73)
- MAPT (microtubule associated protein tau)
- APOE (apolipoprotein E)
- CASP6 (caspase 6)
- PPP2CA (protein phosphatase 2 catalytic subunit alpha)
- PIK3CA (phosphatidylinositol-4,5-bisphosphate 3-kinase catalytic subunit alpha)
- MAP2 (microtubule associated protein 2)
- SLC30A1 (solute carrier family 30 member 1)
- PSEN1 (presenilin 1)
